chemical synaptic transmission (GO:0007268)
Drosophila melanogaster, FlyEnrichr library GO Biological Process 2018

Set type: genes annotated to a Gene Ontology biological process

Genes (140):
5-HT2A, 5-HT2B, 5-HT7, Abl, Ace, Acsl, AdoR, alka, apt, Atpalpha, be, beta-Spec, Blos1, brp, Ca-beta, Cadps, CaMKII, CASK, CDase, Cdc42, cdm, Cep89, CG11155, CG1909, CG6927,
CG8916, CG9961, ChAT, Chc, clumsy, comt, cpo, cpx, Csas, cv-c, dlg1, dnc, Dop1R1, dtr, Dys, Eaat1, Ekar, Ent2, Frq1, Frq2, Fsn, fusl, Galphas, gbb, GluClalpha,
GluRIIA, GluRIIB, GluRIIC, GluRIID, GluRIIE, Grd, Grip, gsb, Hip14, Ipp, Ir21a, Ir93a, kcc, lap, Lcch3, mAChR-A, mAChR-B, Manf, nAChRalpha1, nAChRalpha2, nAChRalpha3, nAChRalpha4, nAChRalpha5, nAChRalpha6, nAChRalpha7,
nAChRbeta1, nAChRbeta2, nAChRbeta3, Neto, Nlg2, Nlg4, nonC, Nrx-1, Nsf2, NtR, nwk, Oamb, ort, P32, pAbp, Pgk, pHCl-2, Pink1, Pka-R1, pum, Rbp, Rdl, RhoGAP92B, RIC-3, Rim,
Rop, rut, Sap47, Scamp, scramb1, scramb2, scrib, Sec8, SecCl, SERCA, sesB, Shab, Shal, shi, sky, Slob, Smn, Smu1, Snap25, spartin, Srpk79D, stj, stmA, stnB, svp,
Syt1, Syx18, Syx1A, Tbce, TBPH, Ten-a, Ten-m, twf, Upf2, VAChT, VGlut, wit, wrd, X11L, X11Lbeta
